# hsa-miR-760

Organism: Homo sapiens
Source: DIANA-TarBase v9

Targets supported by CLASH (3):
MT-ND2, RAB5B, RTN3

Targets supported by CLASH, HITS-CLIP (1):
ATP1B3

Targets supported by CLASH, PAR-CLIP (2):
HIPK2, PDCD6IP

Targets supported by Chimeric fragments (1):
- CLTC (clathrin heavy chain)

Targets supported by HITS-CLIP (91):
- ACKR3 (atypical chemokine receptor 3)
- ADARB1 (adenosine deaminase RNA specific B1)
- ANK3 (ankyrin 3)
- ANKRD52 (ankyrin repeat domain 52)
- ARCN1 (archain 1 coat protein complex I subunit delta)
- ARHGEF12 (Rho guanine nucleotide exchange factor 12)
- ARPC1B (actin related protein 2/3 complex subunit 1B)
- ATIC (5-aminoimidazole-4-carboxamide ribonucleotide formyltransferase/IMP cyclohydrolase)
- ATP5F1A (ATP synthase F1 subunit alpha)
- ATRX (ATRX chromatin remodeler)
- BIRC6 (baculoviral IAP repeat containing 6)
- CANT1 (calcium activated nucleotidase 1)
- CDK17 (cyclin dependent kinase 17)
- CLTA (clathrin light chain A)
- CRTC2 (CREB regulated transcription coactivator 2)
- CTNNB1 (catenin beta 1)
- CUL7 (cullin 7)
- DDB1 (damage specific DNA binding protein 1)
- DHDDS (dehydrodolichyl diphosphate synthase subunit)
- DNM3 (dynamin 3)
- DST (dystonin)
- ENSG00000256500
- ENSG00000258653
- ESYT2 (extended synaptotagmin 2)
- FASN (fatty acid synthase)
- FOXI3 (forkhead box I3)
- GFPT1 (glutamine--fructose-6-phosphate transaminase 1)
- GGCX (gamma-glutamyl carboxylase)
- GINM1 (glycosylated integral membrane protein 1)
- H2AC7 (H2A clustered histone 7)
- HEATR1 (HEAT repeat containing 1)
- KCNT2 (potassium sodium-activated channel subfamily T member 2)
- KLHL27 (kelch like family member 27)
- L3MBTL2 (L3MBTL histone methyl-lysine binding protein 2)
- LLGL2 (LLGL scribble cell polarity complex component 2)
- MAP2K1 (mitogen-activated protein kinase kinase 1)
- MAT2A (methionine adenosyltransferase 2A)
- MICAL2 (microtubule associated monooxygenase, calponin and LIM domain containing 2)
- MOGS (mannosyl-oligosaccharide glucosidase)
- MRFAP1 (Morf4 family associated protein 1)
- MRPS7 (mitochondrial ribosomal protein S7)
- NAB1 (NGFI-A binding protein 1)
- NBEA (neurobeachin)
- NEMF (nuclear export mediator factor)
- NHSL3 (NHS like 3)
- NUDT3 (nudix hydrolase 3)
- NUFIP2 (nuclear FMR1 interacting protein 2)
- NUP153 (nucleoporin 153)
- OGFOD1 (2-oxoglutarate and iron dependent oxygenase domain containing 1)
- OSBPL1A (oxysterol binding protein like 1A)
- PCF11 (PCF11 cleavage and polyadenylation factor subunit)
- PDS5A (PDS5 cohesin associated factor A)
- PDXK (pyridoxal kinase)
- PER1 (period circadian regulator 1)
- PFKFB3 (6-phosphofructo-2-kinase/fructose-2,6-biphosphatase 3)
- PHC3 (polyhomeotic homolog 3)
- POLR1B (RNA polymerase I subunit B)
- PSAP (prosaposin)
- PTPN6 (protein tyrosine phosphatase non-receptor type 6)
- PURB (purine rich element binding protein B)
- PYGO2 (pygopus family PHD finger 2)
- RPS10-NUDT3 (RPS10-NUDT3 readthrough)
- RUNDC1 (RUN domain containing 1)
- SFT2D2 (SFT2 domain containing 2)
- SNAI2 (snail family transcriptional repressor 2)
- SNX19 (sorting nexin 19)
- SON (SON DNA and RNA binding protein)
- SSH2 (slingshot protein phosphatase 2)
- ST8SIA2 (ST8 alpha-N-acetyl-neuraminide alpha-2,8-sialyltransferase 2)
- STARD7 (StAR related lipid transfer domain containing 7)
- TK1 (thymidine kinase 1)
- TMEM131L (transmembrane 131 like)
- TRAPPC9 (trafficking protein particle complex subunit 9)
- TRIM44 (TRIM family member 44)
- TRPM7 (transient receptor potential cation channel subfamily M member 7)
- TSLIG3B (tRNA splicing ligase complex subunit 3B)
- UACA (uveal autoantigen with coiled-coil domains and ankyrin repeats)
- UBE2Z (ubiquitin conjugating enzyme E2 Z)
- UQCRC2 (ubiquinol-cytochrome c reductase core protein 2)
- USP14 (ubiquitin specific peptidase 14)
- USP9Y (ubiquitin specific peptidase 9 Y-linked)
- VAT1 (vesicle amine transport 1)
- VPS37A (VPS37A subunit of ESCRT-I)
- WIPI2 (WD repeat domain, phosphoinositide interacting 2)
- WNK1 (WNK lysine deficient protein kinase 1)
- WWC3 (WWC family member 3)
- ZBTB24 (zinc finger and BTB domain containing 24)
- ZC3H18 (zinc finger CCCH-type containing 18)
- ZC3H6 (zinc finger CCCH-type containing 6)
- ZNF219 (zinc finger protein 219)
- ZNF410 (zinc finger protein 410)

Targets supported by HITS-CLIP, PAR-CLIP (13):
CREBBP DYNC1H1 ENSG00000284292 KPNA6 MED13 RC3H2 RPL35A RPSA SRRM1 TANC2 TRIM28 TRRAP YLPM1

Targets supported by HITS-CLIP, qCLASH (1):
GIT1

Targets supported by Luciferase Reporter Assay, Western Blot, qPCR (1):
CSNK2A1

Targets supported by PAR-CLIP (549):
ABCF2, ABHD14B, ABL1, ABL2, ACTL6B, ACTN1, ACVR2B, ADAM19, ADAR, ADD2, ADGRL2, AFAP1, AGAP1, AHR, AHSA1, AKAP8L, AMOTL2, ANKRD17, ANKRD27, ANXA11, APEX2, APOBEC3C, ARF1, ARFGEF2, ARHGAP21,
ARHGAP29, ARHGAP39, ARHGEF11, ARHGEF39, ARID1A, ARPC2, ASAP1, ASH1L, ASXL1, ATF4, ATG101, ATN1, ATP11A, ATP12A, ATP5PB, AZIN1, B4GALT5, BAZ1A, BBC3, BCAR3, BICD1, BICRAL, BIRC5, BNC2, BRD2,
BRD4, BRPF3, BRWD1, BSG, BTBD9, BTG2, CABLES2, CALD1, CANX, CAPN15, CAPN2, CAPNS1, CAPRIN1, CARM1, CASP7, CAVIN1, CBFA2T2, CBFB, CBLL1, CBX2, CBX6, CCND1, CCT4, CD200R1, CDC42EP1,
CDC50A, CDCP1, CDK2AP2, CDK6, CDS2, CENPM, CEP170B, CHAC1, CHML, CHST15, CIT, CKAP2L, CLDN4, CLIP1, CLMP, CLTB, CNBP, CNIH4, CNOT11, COL4A1, COX6B1, CPNE4, CPT1A, CPT2, CRCP,
CREB1, CRK, CRKL, CSNK1E, CTDSP2, CWC15, CYB561, CYSTM1, DAD1, DCAF5, DCAF6, DCAF7, DCAF8, DCBLD2, DDR1, DDX52, DDX6, DFFA, DHX38, DIAPH1, DLAT, DNAJC2, DNAJC30, DNHD1, DPH1,
DPY19L4, DUSP2, DUSP3, DUSP7, DVL1, DYRK2, E2F1, E2F8, EEF1G, EFTUD2, EIF4G2, ELL2, EN2, ENSG00000241489, ENTPD6, EPC2, EPHA2, EPHB4, EPM2AIP1, EXOSC10, EXOSC6, EZH2, FAM107B, FAM120A, FASTKD2,
FAT1, FDFT1, FIGN, FIZ1, FKBP11, FLNA, FLNB, FN1, FNDC3B, FNIP1, FOXJ3, FOXM1, FRAS1, FSAF1, G6PD, GAPVD1, GIGYF1, GLCE, GLO1, GOLGB1, GPRC5A, GPX4, GRAMD1A, GRHL2, GSDMD,
GSK3A, GSTP1, GTSE1, GUSB, H1-2, H2BC18, H2BC26, H2BC4, H2BC8, H3C8, H4C16, HCFC1, HDAC7, HDLBP, HEATR5A, HEATR6, HES4, HIC2, HINFP, HIPK1, HIST1H3B, HLA-B, HLA-E, HM13, HMG20B,
HNRNPF, HPCAL1, HSP90AA1, HSP90AB1, HSP90B1, HSPA5, HSPB1, HSPH1, HUWE1, HYOU1, IER3IP1, IFRD1, IFT54, IFT70A, IL1B, ILF3, IMPDH2, IQGAP3, IQSEC1, IRF9, IRS1, ITGB4, ITPRIP, JADE1, JAG1,
KARS1, KAT6A, KATNIP, KBTBD7, KCNJ16, KDM6B, KIF18A, KIF19, KIF1B, KLF12, KLHL23, KMT2E, KRT8, LAMA3, LAMB3, LAMTOR1, LARP1, LAS1L, LASP1, LCLAT1, LCOR, LGALS3BP, LIG3, LIMA1, LIN28B,
LMNA, LMNB1, LMO4, LSM12, LSM14A, LTBP2, LTBR, MACF1, MAFG, MAGEC1, MAML1, MAP2K7, MAP7D1, MAPRE1, MARS1, MATR3, MAU2, MBOAT7, MDN1, MEF2A, MEN1, MEX3C, MICB, MIDEAS, MKI67,
MKLN1, MKS1, MLEC, MLF2, MORF4L1, MPRIP, MRPL37, MRPL51, MRPL58, MRPS10, MRPS15, MRPS18A, MT-CYB, MTCL2, MTERF1, MUC5B, MYBL2, MYC, MYD88, MYDGF, MYH2, MYO1C, NAXD, NCOA6, NCOR2,
NDST1, NEURL4, NF2, NFATC4, NFE2L1, NFE2L2, NFIA, NFIC, NIBAN2, NKAPD1, NMD3, NOMO1, NONO, NOP14, NOP56, NOTCH2, NR4A1, NRDC, NRP1, NSFL1C, NTAQ1, NUP188, NUP210, NUP58, NUP62,
OASL, OGFRL1, OSBPL10, OTUD7B, P4HTM, PABPC1, PAFAH1B2, PCGF2, PCLO, PCNX1, PCNX3, PDE3A, PFDN2, PGK1, PGLS, PHACTR4, PHF12, PHF20, PHLDA3, PIP4K2B, PISD, PITX1, PKN1, PKP1, PLOD3,
PLXNA1, POLA1, POLD2, POLR2J3, POLR3A, PPIF, PPP1R10, PPP6R3, PRDX1, PRICKLE3, PRKCSH, PRMT6, PROSER2, PRPF8, PRPS1L1, PRR12, PRR13, PRRC2A, PRRC2B, PRRC2C, PTBP1, PTPRK, PTPRS, PTTG1IP, PXN,
RAB11FIP2, RAB7A, RACK1, RAD23A, RALY, RASSF8, RDH10, REEP3, REEP4, RELT, REPIN1, RERE, RHBDL3, RHNO1, RIC1, RIC8A, RIF1, RNF139, RNF169, RNF44, ROBO1, ROR1, RORA, RPL13, RPL28,
RPL3, RPL32, RPN2, RPS13, RPS23, RPS24, RPUSD1, RPUSD3, RRM1, RRP12, RUNX1, RUVBL2, RYR1, S100A16, SARS1, SCARB1, SCRIB, SDCBP, SDHB, SEC24C, SENP3, SERINC3, SETD5, SF3B1, SF3B4,
SH2D2A, SH3BP4, SH3PXD2A, SHB, SHMT2, SHROOM1, SIKE1, SKI, SLC16A7, SLC25A39, SLC25A6, SLC30A6, SLC35A2, SLC38A2, SLC39A6, SLC44A2, SLC4A2, SLC52A2, SLC6A6, SLC7A1, SLC7A2, SMARCA5, SMG7, SMURF2, SNIP1,
SNRPB, SNRPD2, SNTB1, SNU13, SP1, SPDEF, SPDL1, SPRED2, SPTBN1, SREBF2, SRP14, SRRM2, SSR4, SSU72, STAG2, STARD9, STIP1, STK35, STRN, SUPT20H, SURF6, TACC3, TAF10, TAF15, TAGLN2,
TAPBP, TATDN2, TBC1D10B, TBC1D20, TBC1D23, TCERG1, TCF3, TCF4, TCOF1, TENT2, TENT4A, TET3, TEX2, TGFB2, TGM2, THBS1, TIMM44, TJP1, TLE3, TM4SF1, TM7SF3, TM9SF2, TMBIM6, TMCO1, TMEM134,
TNK2, TNPO2, TOMM6, TOX4, TPM3, TPX2, TRAFD1, TRAP1, TRMT112, TSR3, TXLNA, TXNDC5, TXNIP, U2AF2, UBAP2, UBAP2L, UFD1, USP36, USP42, VAMP2, VARS1, VCL, VDR, VEGFB, VIM,
VPS25, WDR74, WDR81, WIPF2, WNT3, WWTR1, XBP1, XYLT2, YWHAQ, ZBTB38, ZFR, ZKSCAN1, ZMIZ1, ZMYND8, ZNF121, ZNF180, ZNF317, ZNF358, ZNF384, ZNF462, ZNF652, ZNF655, ZNFX1, ZXDA
